# rank

Organism: Homo sapiens
Source: Harmonizome dataset GeneRIF Biological Term Annotations
Set type: biological term
Association: gene-biological term associations from literature-supported statements describing functions of genes
Measurement: association by literature curation

Genes (46):
AXL, APOB, UTS2, ADAM17, LIF, IL4, CXCL1, CSF1R, ITGAM, TNFSF10, AKT1, SPI1, CCND1, CCL2, TNFRSF11B, HSF2, IL10, CFLAR, OSM, TNF, TNFRSF11A, TNFSF11, MIF, MMP2, IKBKB,
TRAF6, MAPT, FGF2, HSF1, MET, CD200, TRIP6, CDKN3, EEIG1, CXCL8, IL6, ITLN1, SERPINB5, CHUK, YAP1, MMP9, BCL6, ITGB2, NFKB1, ICAM1, HIF1A
